DGIdb Drug Targets 2026
Organism: Homo sapiens
Source: Harmonizome
Sets of proteins targeted by drugs by data aggregation

IODINE I 131 MONOCLONAL ANTIBODY 81C6: TNC
(R)-2H [PMID:19625189]: CASR
HEPARIN SODIUM: SERPINC1
CIPROFLOXACIN HYDROCHLORIDE: CCL18
PELDESINE: PNP
ANTI-NUCLEOLIN APTAMER AS1411: NUCLEOLIN
CR002: PDGFD
AZD-8848: TLR7
SQ-27986: PTGDR
FLU-CCL3: CCR1, CCR5
MRS2927: P2RY4
MG149: KAT8, KAT5
JNJ-18038683: HTR7
GLYT1 INHIBITOR 51B: SLC6A9
ANTI-CTLA-4 MONOCLONAL ANTIBODY: CTNNB1
PTHRP-(1-20)/TIP-(23-39) (HUMAN): PTH1R
BIM 23030: SSTR3, SSTR5, SSTR2
OLANZAPINE PAMOATE: DRD4, DRD3, HTR2C, HTR2A, DRD2
VAPITADINE DIHYDROCHLORIDE: HRH1
BMS-986318: NR1H4
TECHNETIUM TC 99M TROFOLASTAT: FOLH1
KISSPEPTIN-14: KISS1R
ZIMELIDINE DIHYDROCHLORIDE: KCNH2
BIM 23060: SSTR5, SSTR2
MOTILIN-(1-11) (HUMAN): MLNR
IODINE I-131: TERT, PTH
PYRILAMINE MALEATE: HRH1, KCNH2
E2.3: TFR2, TFRC
COMPOUND 38K [PMID: 34351741]: FLT4
2-HYDROXY CAPRIC ACID: GPR84
